Organism: Drosophila melanogaster
Source: Alliance of Genome Resources disease annotations
Evidence codes: IEA electronic annotation

Associated genes (1):
- Pur-alpha (Purine-rich binding protein-alpha): implicated via orthology, IEA based on PURA (Hsa)

Disease: autosomal dominant intellectual developmental disorder 31
An autosomal dominant intellectual developmental disorder that has material basis in an autosomal dominant mutation of the PURA gene on chromosome 5q31.3.
Identifier: DOID:0070061
Synonyms: autosomal dominant mental retardation 31; autosomal dominant non-syndromic intellectual disability 31; GLOBAL DEVELOPMENTAL DELAY-VISUAL ANOMALIES-PROGRESSIVE CEREBELLAR ATROPHY-TRUNCAL HYPOTONIA SYNDROME; MRD31; NEDRIHF; neurodevelopmental disorder with neonatal respiratory insufficiency, hypotonia, and feeding difficulties
Parent terms: is a autosomal dominant intellectual developmental disorder
